# RAG1 (recombination activating 1)

Organism: Homo sapiens
Source: ChEA3 tissue library, lymphatic
Content: genes co-expressed with the factor in samples of this tissue

Co-expressed genes (300):
CD1E CD1B CALN1 PRSS16 IRS4 ELOVL4 RAG2 ST8SIA2 BHLHE23 TCF7 CCL25 TCF12 CD1A TRBV4-3 TBATA HES3 GRAP2 PITPNM2 PSMB11 FOXN1 PAFAH2 IKZF2 PRKCG DEFA6 PTP4A2
TRBV12-5 MTA3 PNMA8A UGT3A2 SMPD3 SSTR3 CCR9 MAP1A SH2D7 TFDP2 ABCD3 SLIT1 TERT JPH1 TRBV12-4 CHRNA3 GAL3ST4 PTCRA CHD1 CFC1 TRBV12-3 DMRT2 SLC17A8 PXYLP1 SLC46A2
MAPK4 GSE1 PLCL1 CD8B STMN1 FAM163A SLC7A3 LIN28B CLEC2L CIB2 SCAI TUBB TOP2A EPHB6 TRBC2 GABRA1 SH3GL3 E2F2 UHRF1 CYP26B1 HDAC7 CAMK4 NAT14 SATB1 MKI67
ADORA2A RP1-37N7.5 PAX1 EDEM1 GJB6 CD3G EPX BCL11B RAB42 NLGN4X STOX1 LETM1 FOXO6 GAPDHP37 LEF1 CAPN11 MCHR1 CD8B2 NUCB2 ADA TENM1 ASCL1 CBX2 AXIN2 MOB1B
C11orf16 OR10T2 FBXL12 IGHVIII-67-4 LZTFL1 THEMIS TRBV9 TMPO TSHR CEP128 IL36A AGTR2 TBC1D19 ARPP21 TRBV8-2 KCNA2 CD4 CTB-14A14.2 PABPC4L NSD2 LAIR1 TRBV20-1 SOX4 COL17A1 ANAPC1P1
KLF13 NKAIN4 CAPSL OLFM3 CYP2U1 TTK IL17REL ZNF496 PTGDR2 TRBV6-2 KCNIP3 PSIP1 KRT19P1 TRBV5-6 MAL MYB CNTNAP2 PPP1R1C HSPA8P20 ABCG4 ZBED2 TRBV4-1 SMC4 OR10R1P FRMD1
RNASEH2B MNS1 TRBV3-2 ASPM LDLRAD4 TRAV40 TRBV30 FATE1 LYST MTCYBP16 TRBV5-1 PTAR1 CCDC171 ARL5C EMILIN3 CRYGN SH2D1A ARHGAP19 CD1C RMND5A DEFA8P EPHX2 AOX3P TRBV5-7 BEST3
PKP1 CEP85L NXPH2 DAPK1 KCNA1 KRT5 KRT17P1 DRP2 EI24P2 LIG4 DNTT AQP3 IRS1 DCC LMNB1 CUX1 TRBV10-3 ATP10B TRBV6-1 TRBV1 ZNF750 EPHA1 ZNF280D STAG2 LBR
CTCF GCNT4 ADGRB2 NEIL3 CCR12P TRBV6-5 TMEM72 TOP2B PLEK2 AOX2P TTC7A SRY LY75 PTPRD CD3E MSI2 MED13L TRBV4-2 TRBV6-7 NPFFR2 MPHOSPH9 KRT31 RP11-872D17.8 KIF14 TRAV41
DGKA NPPC TRBV5-5 BUB1B CEP70 SSBP3 PELI2 NPTX1 GPC2 SMARCA4 NCAPD2 CBX5 NREP CDK6 IGHV3-19 RP11-766F14.2 H4C6 SBK1 HOMER2P2 PAXIP1 TRAV2 PHF20L1 KCNG3 KIF15 TRBV15
GUCY2F ARHGEF7 H2AC14 TRBV7-2 OR10AC1 CENPF AC104389.2 PEX5 OSBPL5 DLGAP5 PTK7 CD8A H2BC9 H3C7 IGF2BP1 KNL1 H2BC6 H2AC16 OR10T1P TRBV6-6 PRSS59P DLEU7 GFI1 RP11-723O4.6 PLXDC1
KRT8P8 SLC7A6 ITPR2 CHD4 RP11-424C20.2 GALNT7 RTL10 H4C1 H2AC8 NONO ITM2A XCR1 H4C11 H2BC13 RAD21 H2BC10 TPX2 TRAV18 TRBV13 RP11-126O22.8 HDAC4 SLAIN1 COL11A2 PPP2R3B TRBV5-4
